GO term: DNA clamp loader activity
Species: Xenopus laevis
Database: Gene Ontology annotations
Description: Facilitating the opening of the ring structure of the PCNA complex, or any of the related sliding clamp complexes, and their closing around the DNA duplex, driven by ATP hydrolysis.
Identifier: GO:0003689
Synonyms: DNA clamp loading ATPase activity
Parent terms: is a ATP-dependent activity, acting on DNA
Aspect: molecular function
Evidence codes: IEA electronic annotation

Genes annotated directly (3):
- rfc1.L (replication factor C subunit 1 L homeolog): enables, IEA
- chtf18.L (chromosome transmission fidelity factor 18 L homeolog): enables, IEA
- rad17.L (RAD17 checkpoint clamp loader component L homeolog): enables, IEA
